cytoskeletal motor regulator activity
Saccharomyces cerevisiae S288C, Gene Ontology annotations

Binds to and modulates the activity of a motor protein.

Identifier: GO:0140659
Parent terms: is a molecular function regulator activity
Child terms with annotated genes: cytoskeletal motor inhibitor activity (1)
Aspect: molecular function
Evidence codes: IBA biological aspect of ancestor

Genes annotated directly (1):
- MLC2 (Mlc2p): enables, IBA

Further genes annotated to more specific terms (1):
- SHE1 (She1p)
